ZNF777 (zinc finger protein 777)
Homo sapiens, ChEA3 tissue library, breast

Content: genes co-expressed with the factor in samples of this tissue

Co-expressed genes (300):
ZNF282, SCAF1, ZNF628, FZR1, ZNF865, MED16, IRF2BP1, FIZ1, TBL3, SLC4A2, POLRMT, LRP3, CPTP, SF3A2, PLEKHM2, TRMT61A, FKBP8, PAK4, CHERP, MAP1S, STRN4, HSF1, BTBD2, PTPN23, RAVER1,
MBD3, INTS1, NELFB, FAM234A, ZC3H3, FBXL19, SCAP, AGAP3, TCF3, SNAPC4, ERF, MAP3K11, WDR18, EPN1, VARS1, PHRF1, MED25, GSK3A, ZFPM1, WDR24, FBRSL1, PEX10, ZYX, SLC52A2, TAF6,
WIZ, ZNF574, FASTK, ZNF787, AGRN, PIP5K1C, SIX5, VPS51, KRABD3, ZNF598, ZNF205, PIK3R2, SH3GL1, BCAR1, SCRIB, AP3D1, NOC4L, RPUSD1, NCOR2, PRKCSH, ATP13A2, STK11, PWWP2B, RNPEPL1, TBC1D10B,
CIC, PELP1, PPP2R1A, TMEM250, REPIN1, PRR12, CEP170B, CHPF, TNRC18, KLC2, B4GALT2, FOXP4, ZBTB45, CTU2, FBXW5, DOHH, LRFN3, ZNF213, TSSC4, CLPTM1, ZNF653, SRF, ACTN4, ZC3H4, SAMD1,
DCAF15, SPINDOC, TMEM161A, PEX14, RNF31, SMARCA4, TAB1, POLD1, ATN1, DGKZ, ZC3H18, NPRL3, CAPN15, EEFSEC, NACC1, NSMF, CSNK1G2, GPAA1, MIER2, HIRA, GLIS2, SPATA2L, GMEB2, SLC2A4RG, LONP1,
PPAN-P2RY11, JMJD4, HSPBP1, NCLN, DGCR2, RPS6KA4, PFKL, RABL6, DUS1L, KIAA2013, DDX54, PTDSS2, BOP1, PTBP1, CDC42EP1, TRMT2A, TAF6L, CTBP1, ZNF768, GNA11, GIT1, ARHGDIA, PIAS4, RAI1, CARM1,
SLC25A22, ZFPL1, SGTA, PCYT2, CCDC97, BAG6, UBALD1, FBXL14, WDTC1, EHMT2, ARMC5, ZBTB7A, CIZ1, ABHD17A, ZNF358, FAAP100, FPGS, ZNF524, SUPT5H, MEX3D, AP2A1, NEURL4, LRP5, PCNX3, LMF2,
STK25, AMDHD2, AP5B1, DHX34, ATG2A, ATP13A1, AKT1S1, PRXL2B, PKP3, TNPO2, IMPDH1, DHX37, THOP1, ZNF579, SCAMP4, RUSF1, PGAP6, SNX8, CAMSAP3, PPP1R12C, LZTS2, CTU1, SLC25A10, GTF2F1, RAB11FIP3,
ZNF837, USP19, BCKDK, SARS2, PSKH1, SORBS3, MIIP, ANAPC2, SH2B2, MEN1, C8orf82, HGS, MLST8, ZNF316, GPS1, SSBP4, PPP6R1, TTLL12, TLE5, ZNF775, ABHD16B, SLC27A4, EDC4, HCFC1, SLC25A1,
LRFN4, DHX30, ATAD3A, NOC2L, ARHGEF10L, PLXNB2, PPP1R37, SLC38A10, TMEM259, VAC14, GNB2, DVL1, OGFR, PTPRF, PRRC2A, PRAG1, SHARPIN, SAMD4B, RAD23A, IPO13, NFIC, SBNO2, MIDN, DGKQ, ANKRD11,
SIRT6, CAPN10, DDX49, NCKAP5L, MAP2K7, TBC1D9B, ASCC2, WDR81, RHOT2, CLCN7, SLC66A1, CASKIN2, TSC22D4, PIGQ, SYMPK, MLF2, RCE1, TESK1, MTA1, GTPBP6, RP11-958N24.1, INF2, PYCR3, HS6ST1, TEAD3,
MCAT, SHKBP1, CEP131, FRMD8, MAP3K6, RBM42, RNH1, CAPNS1, ZNF219, MOGS, INPP5E, RP11-1212A22.1, CADM4, GRAMD1A, GAA, MXD4, MGRN1, FBXO46, CTXN1, ZNF784, AHDC1, TRABD, JUP, TP53I13, CUL7
